Organism: Homo sapiens
Source: Probes & Drugs

Targets (8):
- PCYT1B (phosphate cytidylyltransferase 1B, choline): activator
- RORC (RAR related orphan receptor C): biochemical pActivity 7.04
- RORA (RAR related orphan receptor A): agonist
- OSBP2 (oxysterol binding protein 2): biochemical pActivity 7.17
- OSBP (oxysterol binding protein): biochemical pActivity 6.76
- LMNA (lamin A/C): biochemical pActivity 5.2
- CYP46A1 (cytochrome P450 family 46 subfamily A member 1): biochemical pActivity 6.17
- ABCB1 (ATP binding cassette subfamily B member 1): cellular pActivity 5.09

Compound: cholesterol
